HMCN1 (Homo sapiens): relations recorded in MSigDB transcription factor motif sets

HMCN1 has its expression controlled by FOXA1; FOXC1; FOXD1; FOXF2; FOXJ1; FOXJ2; FOXL1; FOXM1; FOXO1; FOXO3; FOXO4; FOXQ1; HNF1A; IRF1; IRF8; JUN; KLF12; LEF1; SMAD3; STAT1; STAT2; TCF3; TEF; ZEB1.